Kinase: NEK6 (NIMA related kinase 6)
Species: Homo sapiens
Database: KEA3, PTMsigDB library
Content: substrates from PTMsigDB

Substrates (11):
- ACD (ACD shelterin complex subunit and telomerase recruitment factor)
- CDK7 (cyclin dependent kinase 7)
- DDR1 (discoidin domain receptor tyrosine kinase 1)
- GRIN1 (glutamate ionotropic receptor NMDA type subunit 1)
- HSPA1B (heat shock protein family A (Hsp70) member 1B)
- KIF20A (kinesin family member 20A)
- NUP98 (nucleoporin 98 and 96 precursor)
- RBL2 (RB transcriptional corepressor like 2)
- RPS6KB1 (ribosomal protein S6 kinase B1)
- SGK1 (serum/glucocorticoid regulated kinase 1)
- STAT3 (signal transducer and activator of transcription 3)
